Organism: Homo sapiens
Source: GTRD 20.06 (part 4 of 5)
Method: at least one ChIP-seq meta-cluster of the factor in the promoter, -1000 to +100 bp from the transcription start site

Bound genes, continued:
MRE11, TALDO1, LINC00687, IMPDH1, FAM220A, AC125613.1, IL1R1, FNIP1, HECTD3, CNTROB, HPD, CYB5D1, ENSG00000259467, ENSG00000227803, ZDHHC5, PTGES2-DT, CFLAR, EHD3, ABRAXAS2, OSBP2, LSM11, BEND6, ENSG00000272762, IQCN, AC005540.1,
ZNF823, SNRK, FYTTD1, FBXO36, GAR1, AC051619.7, STAT3, DPY19L3, HGSNAT, NDUFV2-AS1, ENSG00000111780, RGPD8, PRPF18, EIF1AD, LAP3, ENSG00000258655, UNC119, CYP1B1-AS1, RPL23AP82, C21orf58, AF213884.3, FAM110A, UBE2I-AS1, PCDHB13, AMER2,
BKGD, ARPC2, SOX12, RUFY4, DLD, SORL1, LIPT2-AS1, DDIT3, LNC-LBCS, FANK1, CHP1, ANKRD12, ZSCAN31, PLEKHG5, LINC01124, FBF1, AF127936.1, DNAAF1, LLPH, RIMS3, OLFM2, ENSG00000257303, RPS16, ENSG00000253582, ZNF597,
FPGS, MPG, BCL11A, CSTB, ITIH3, TCIRG1, AL136141.1, ENSG00000280326, VAMP7, PPP1R2, EMG1, AC100793.2, AGXT, SMIM5, MAGOH-DT, MAGI2-AS3, TOR2A, SYNM, C2CD3, NEU4, GPR89P, EGLN2, L3HYPDH, ENSG00000223734, C6orf89,
PSCA, MYO1E, PDCD5, USP4, DANCR, SNORA50C, EEF1D, PEAK3, SPRING1, PHF13, ADAMTSL4, CYP20A1, FBXL2, MAP2K1, ZNF638, ENSG00000256969, CCL5, PRDX1, SCAT8, RALBP1, BCAT1, CBS, ADSL, CBFA2T3, EXO5,
FUBP3, HNRNPDL, MCCC1, HUS1, LCMT1, PCCA, TMEM106A, CPE, POGZ, BTG2, CORO1A, ENSG00000270316, F11, DLAT, WNT2B, CT70, PPP1R15A, METTL18, C8orf44, SAP30-DT, PAN3, GALNT7, FAM193A, PPP4R3A, TBPL1,
PDE4A, PGM2L1, NEURL2, ZNF101, CEP85L, SEPTIN7P1, CYP4F12, LINC01149, LIPC, U2SURP-AS1, LCP2, PCDHGB1, DDX19A-DT, PSMC1, TMEM126B, KIAA1328, TRMO, ENSG00000261459, PGLS-DT, CNGA1, KPNA3, RCAN1, FHIP1A-DT, RAB3IP-DT, ENSG00000274086,
MAPKAPK5-AS1, UBXN2A, MILIP, ERG28, AC026691.1, KAT6A, MANF, RPL32P27, KRR1, CHCHD5, UNC80, ENSG00000176912, S100A10, VIM, SMG1P5, SYNDIG1L, RN7SL832P, ZFP30, CAP2, SPCS3, AC127002.2, HISLA, CDCA5, RN7SKP116, TMC7,
PTPN6, USP37, FAM20A, TMEM132A, AASDH, SNORD3J, C2orf92, NAE1, GIMAP2, LINC01291, PTEN, RABL2B, VPS13A, ATP9B, NAT10, AGAP3, CAAP1, TLCD3B, ZNF774, IL15, GLUD1P3, SLC35F6, PHRF1, NDUFB7, AC133552.5,
ZAP70, AL355482.1, CRYZL2P-SEC16B, DBR1, TIMCC, NIPA2, LINC01878, AQP10, MAPK7, TMEM214, AL021878.2, ESAM, SNURF, HELZ, AP001972.4, LAMTOR1, IQGAP2, AC083843.2, RNU6-1188P, IFIT5, MPRIP, CRYM, UBE2G2, DNAAF4, RNU6-2,
SCRIB, SPRED2, ZNF2, CAMKK2, COMMD2, ZNF551, SUGP2, PEX10, SLC9A1, CARHSP1, HIGD2A, RBCK1, KIAA1217, OLFM1, IFITM1, ENSG00000268750, NKAIN1, PCYT2, ABITRAM, AC005537.1, MED23, MATN1, TMCO6, CDK5RAP1, RESF1,
MIR5696, IRF9, SUPT6H, GIPC2, SLC4A1AP, TMEM160, OAS3, ENSG00000206145, TNPO3, RFK, KGD4, MXI1, RAF1, ENSG00000273340, WEE1, PLAC8, GCDH, TTC1, AKAP1-DT, BUD13, AC025766.1, RBKS, AC022400.4, ENSG00000267335, ZFTRAF1,
LRIG1, SYN1, AL136301.1, PIGV, RPL23AP61, PPFIBP1, BMP2K, DNAH2, UBFD1, TNFSF14, NR3C1, ODAD4, SBNO1, RNF111, ENSG00000242337, CBX8, CASP8, AGPS, SNAP23, NIT2, MEIS2, FOXP4-AS1, ZCCHC17, WASF1, NBEAL2,
TIGD6, ZMYND11, IFT70B, DHX29, LOC124902923, DAXX, RUVBL2, TRMT44, KIF5B, MIR4525, DCTN2, LINC02288, NR2C1, ENSG00000228791, TWIST2, APP, ZNF503-AS1, ENSG00000231113, LYSMD3, C8orf76, NBAS, CSNK2A1, RNASEK-C17orf49, RN7SL444P, SEC31A,
ENSG00000257921, TDRD3, SERTM2, DNASE2, CYP46A1, RNF139-DT, ZPLD2P, ELP3, IDH3B, AC040914.1, VAX2, SCRT1, CLCN6, TET1, SDK1, PRPF8, CCDC112, EIF3J, LINC01038, GGPS1, SF3B6, RPE, AC011468.5, POLR2D, GAK,
ENSG00000279886, SNORD95, ATF6-DT, RAD17, TPM1, ENSG00000276386, BCLAF1, SUGT1P1, SNORA60, SLC27A5, MIR4466, FBXW2, LNCTAM34A, CHST3, MAP4K1-AS1, SAMD3, DYNLT2B, ATP13A2, ENSG00000250222, PCBP1, FCHSD2, ELK4, ITGA7, ENSG00000282836, CARS2,
ENSG00000269961, UBAP2, PA2G4, ENSG00000220347, ENSG00000263370, NOC4L, ZNF805, LAMTOR5, KLHDC2, RNF168, DENND1A, UBXN8, PGM5P3-AS1, RNF214, HEBP2, ANKRD20A5P, LRRC27, TRIM47, AC009309.1, ZBTB41, TTC22, MISFA, KAT2B, SHF, ENSG00000238048,
ETV4, MIR5188, FAM91A1, C22orf39, METTL9, CERK, RPL21P66, KCTD3, COMMD10, CCL27, MIS18A-AS1, B3GALT6, TMX1, BBS4, ENSG00000255663, PFN4, LOC105370777, HARS2, PPP2R1B, MORN1, OSM, ARHGEF26-AS1, PPP2R3C, SPACA9, CCDC192,
VTRNA1-3, SLC12A5-AS1, DAPK1, FUT6, ENSG00000279227, RAB10, AC128709.1, TRIM69, ETV3, MIR22HG, LOC101927822, CA8, HSPA6, TMEM170A, RNF157-AS1, SULT2A1, ENSG00000224916, MAG, EFNA3, EEF1A1P23, ENSG00000277072, ANKRD17-DT, SLIRP, PIERCE2, AXIN1,
TNKS2-DT, SCAT1, LOC100506235, MCM5, ZC3HAV1, RNU6-1055P, AC005779.2, ARHGEF2-AS1, HAPSTR1, SDHAP1, CDK8, SCAPER, EEF1B2, DNAJB14, ANK3, LINC01285, TARS3, FUT1, TBL1X, NDE1, EPHB4, TMEM203, JAK3, BAIAP2L1, NMBR,
SERPINB9, ENSG00000064489, MGAT4B, ETHE1, BAP1, TRIM56, AL513320.1, ARFIP2, ZSWIM5, SLC6A6, ZBTB49, ANKRD13B, PLOD2, GBP4, G6PD, ENSG00000246877, SIX4, AC092068.1, RGL2, DDAH1, AC134349.1, MAD2L2, SPIN4, OSGEP, HS3ST3A1,
AC111182.1, ENSG00000271430, LINC02709, SLC35B2, DUSP1, RMI2, VPS9D1, SLC25A4, EIF3H, CCPG1, ARRDC2, LRBA, FTSJ1, MANEA, RTKN, SMAD3, ENSG00000242136, AC130371.1, ENSG00000220412, PUS3, PSMA6, RND2, SLC17A9, ENSG00000257489, ERBB2,
SLC5A2, CCNB2, RAB11FIP5, VPS29, WEE2-AS1, EVA1A, ENSG00000272556, AC110769.2, SDC4, AC087239.1, MED27, TFF3, SPSB3, ZSCAN26, ENSG00000267173, RHBDF1, KLHL20, DBI, NAXD-AS1, ENSG00000216621, ENSG00000119812, CDON, AC093249.2, DR1, ENSG00000279539,
CYC1, KIAA0586, RAP2B, BTRC, CLN8, VAMP2, SETD3, CCDC159, PRPF40B, DQX1, STIM1-AS1, PCDHGB4, DCLRE1A, POU3F2, NDUFS3, CFLAR-AS1, ENSG00000227634, AC100778.3, STAT5B, ISY1, SF3A2, PPP1R16A, PPFIA3, MYO1D, IL5,
MOB3A, THOC7, PURG, ZMPSTE24, TGFBI, HSF2, ZNF35, MIAT, NCKIPSD, KLHDC4, RAB14, FAM193B, TEDC2, PPP2R3B, ENSG00000225506, CHPF2, PPP1R11, DUT, SHROOM3, USP11, CSRP1-AS1, LRRC58, CELF5, RECQL5, ENSG00000248275,
GFER, RELA, MAZ, CDK11A, MIR762, RPEL1, DEGS1, RPS6KB2, GATAD2B, ENSG00000247844, RPL23A, ENSG00000245059, GNAS, SLC35H1, ZNF383, GTPBP2, POLR2H, LNPEP, HAUS4, ARHGAP19, GTF3A, ZNF419, EIF3L, RRP36, PPP2R5A,
IPO8, ANKS6, UBN2, SLC20A2, RN7SL688P, DNAJC19, TMEM131L, NCOR1, BRCA1, DHCR7, ABCB6, AGBL5, MDN1, ATP6V1G1, QTMAN, NSRP1, LCDR, PSMB5, ABCA4, SHOC1, ZNF367, ZNF821, RREB1, SPATA17, AP000842.1,
EFNA4-EFNA3, DUSP4, RBFOX2, SRSF1, CYBA, H2AC8, LINC00706, FBXL16, GEMIN6, LAMC1, SNX19, H3P41, ENSG00000254762, WDR70, HMGN4, RMDN3, IGLV1-47, PEG3, SNHG20, PKM, ZFYVE16, PGS1, KCTD14, FXN, RWDD2B,
HSPA13, ATG5, SCIRT, NCOA3, MRPL34, PTPRU, CPSF4, MRPL57, COX16, RN7SKP152, TAFA5, ENSG00000256164, LINC01767, OXNAD1, MAPK14, IFI30, BRAP, TBX18, FAHD1, MAP3K13, ZNF438, AZGP1P1, DDX39B, GPR137C, ZNF684,
NSUN5, NUCKS1, C9orf163, ZDHHC2, TAF1D, EP400P1, NDUFAF5, ZNF19, SNX4, RDM1P5, ALG10, RAD50, GTF2E2, TRAV6, TSLIG3C, MAK, FMO5, TMX4, TCF12, CFAP410, CHIC2, LINC01849, PPIP5K2, HCN3, BTBD10,
PRKRA, DNAJC27-AS1, WWP1, ATP7A, ESR2, PNPLA3, LINC01511, SNAPIN, RNF123, GPCPD1, EFL1, TMED9, CLEC16A, CLDND1, LSM7, L3MBTL4, RPGRIP1L, TAL1, FTX, ACTR10, OCLN, MPV17, RBP4, TRAK2, LOC105369187,
SYT14, GET3, DOCK6, ITGA2, CCAR1, PLEC, UBE2V2, PTPN12, SLC30A10, NRSN2-AS1, MATCAP1, AL445645.1, CCT2, ENSG00000268186, SLC38A12, COX6C, MACROH2A1, DNPEP, AP003306.1, RELL1, TNRC6B, CYP51A1-AS1, ANKRD24, SDHB, HNRNPUL2-BSCL2,
ENSG00000267282, ENSG00000203321, MTMR4, TBC1D19, ENSG00000233352, MCRIP1, PSMD10, GTF2B, NANOS1, TSPAN17, ITPR1, GPR160, THAP11, SPECC1L, MIA2, SGTA, POLR3K, ELAPOR2, RNF40, AC010761.2, ENSG00000223398, PKP4, AC005013.1, AC015802.4, DERA,
SH3GL1, ENSG00000268364, KIF4A, SLC25A30, AC120498.9, TVP23C, ZNF81, RRAGB, ARHGAP21, ZNF133, GNAI3, TAF7, GLTPD2, HELQ, ENSG00000264538, BICRA-AS2, SLC12A2, ANGEL1, TMEM170B, AC008443.4, ZNF782, SNAP25-AS1, TESK1, MRPS23, UTP14A,
LYRM4, WDHD1, H4C12, AL354892.2, NUP107, AASS, FRS3, ADARB1, ATP6V0A1, GFI1, CASZ1, MAP2K2, SNX7, APPL1, TMEM277P, MIR6891, MARCKSL1, ACAT2, SNX10-AS1, CDCA4, PCSK7, MIR300, TSPEAR-AS1, NME7, ENSG00000270419,
DMTN, IL4I1, TIMM23B, ENSG00000263748, CLSTN3, TP53INP1, ENSG00000233483, EMID1, CCNT2, MON1B, TBC1D12, PLEKHA2, ENSG00000277469, UTP4, AL359878.1, GNE, HNRNPUL2, NOP10, ENSG00000269590, PRKD3, SCAND1, COA7, HARS1, AKIRIN2, ALG10B,
KIF20B, CSRNP1, MGAT5B, RAB3GAP1, SDCCAG8, ZKSCAN4, SPTLC1, CDKL1, CHILL1, RBM27, ENSG00000234685, ACOX2, ARMC2, ENSG00000228015, GSS, CEP70, HECA, SLC25A29, TGM2, AL136131.3, COASY, ALS2, DHRS7B, DDX1, CYB561D2,
HNRNPD, USP22, CLUL1, FAM227A, STK10, ENSG00000279840, CDK12, ZNF593, ENSG00000218617, ABHD17B, CAMK2N1, ENSG00000260608, PNPLA7, AL596094.1, NDFIP2-AS1, RNF141, ZNF394, MICOS13, AC009495.3, OTUB2, NUDT4, MIR194-2HG, RN7SL521P, ENSG00000264630, ZC3H7B,
FSIP1, MUC13, AC108488.1, ALDOA, GTF2H1, BRAF, SDHAP2, AC016405.2, ABCC1, RNASEH2A, SMIM1, HERPUD2-AS1, DYNC2I1, TIMM17A, ENSG00000200084, CCDC40, GSTO2, RAP2C-AS1, NOL4L, ZNF444, LINC02210-CRHR1, METTL14-DT, RNA5SP60, SLC25A25, CCDC12,
NADK2, PCF11, TMEM198B, HOXA10-HOXA9, ANP32B, ADAP2, ENSG00000256377, PDF, JADE2, NHSL1, SPECC1L-ADORA2A, PNRC1, SURF4, AC010883.1, ENSG00000253535, GRIFIN, BPHL, P3H4, ENSG00000184414, DRC7, ATP6V0E1, CEP89, TOP1, SLC9A8, GEMIN4,
LINC00479, PPP1R35, ZNG1A, TCP11L2, BTN3A1, ENSG00000225727, ENSG00000254692, SETD1A, UPF1, MEMO1, PPA1, RSAD1, AP001267.2, AVL9, ENSG00000259826, ENSG00000268230, BLVRA, EOLA1-DT, EIF1AX, EPHX2, NORAD, UBE2L3, MAN2A1, ITGB2, MPI,
AC011005.4, AC125494.1, ATP5F1D, JUNB, TRIM16L, XRRA1, THAP2, RNF207, DMKN, CHMP1B, TMEM14C, AMN1-AS1, CASP4, QPCT, SLC9A5, ANKRD13D, CACNA1D, ACSS2, TRGV7, RAB18, USP24, NAA15, NINJ1, TNPO1, SUZ12,
METTL4, NOXO1, CCR5AS, FAAH2, BRD9P1, FGFR2, CUTC, DPH5, CCNC, ARRDC1-AS1, TNFRSF10C, CPQ, LINC03234, KANK1, SP6, COL16A1, ATG4A, ST7L, CCNYL1, ENSG00000237753, BSN-DT, PSPC1, SLC36A3, NR4A1, ETNK1,
CYTH1, CC2D1B, PDLIM5, DCUN1D5, ZNF232-AS1, ENSG00000225264, PLS1, AUTS2, NUDT22, EIF3A, VGLL4, SMG5, KLHL9, Z99572.1, BCL7B, SHLD1, CEP104, TP53BP2, TSLIG2, GAS2L3, STAM2, SEPTIN1, ROR2, AC114488.3, KPNA5,
RNF139, PANK4, PIGF, HSBP1, PHPT1, SLC39A14, ITFG2-AS1, TAF4, AL354813.1, KLLN, CYBC1, EFCAB13, RNF11, GHR, LOC101929609, SPTLC3, AKT1, DTNB, CLTCL1, CNOT2, HSPBAP1, ST7-OT4, RMND5B, ZNF410, DEDD2,
AHCY, AGO3, EMC3, LRATD2, GSK3B-DT, FREM3, ANAPC11, SPICP4, ENSG00000279446, SLC9A7, MATN1-AS1, TUBA1C, ENSG00000231188, TMEM144, ENSG00000188002, HSDL2, SUSD6, RPTOR, SNHG19, ZNF44, FOXO4, PJVK, CACNG2, KARS1, BCS1L,
SERTAD2, MED7, COX6A1, ENSG00000261514, ZFP36, FUT5, NDUFB3, AC010542.2, ARAP2, POLR3A, SPTAN1, POLG2, KLC4, DIMT1, AL161938.1, GXYLT1, SLC29A3, SH3KBP1, BAZ1B, TTLL9, ZNF567, ZGPAT, ENSG00000242198, CCDC85C, RGMB,
AC008280.3, SPHAR, AL365203.2, ASAH2B, ZNF784, PSMD1, NUDT17, MPDU1, BLOC1S6, AL162595.2, KPTN, ICAM1, SFSWAP, FOXA1, ENSG00000265008, PIGK, ABCB10, PRPF31, ENSG00000255234, ZNF490, STK17B, SLC17A5, SLC39A13, NUP85, SERINC5,
ANO7, SERPINA7, AL139035.1, CARD8-AS1, ZNF658, LOC124901196, MAML1, ZNF251, VWC2L, ZDHHC18, AC002310.2, PIM3, PRR3, HERC5, AC074327.1, F10, AP4S1, ZNF8-DT, AGPAT5, EMC1, RAD9B, NUDT21, LIN37, AC134312.6, TM2D1,
AC048341.2, FKBP4, AC015849.2, RNF122, NLRX1, FMN1, HNF1A-AS1, LIN7A, AL356441.1, AIFM1, KCTD11, CMBL, SHCBP1, IKZF4, PDCD2, ENSG00000280177, AC135048.3, ATG16L2, HDAC7, AC010336.3, ENSG00000266673, DEPDC1B, TRPM7, NUFIP1, ZNF710,
RPS24, ENSG00000231770, RWDD3-DT, FAM133GP, MIS18BP1, RNF34, LOC101927609, LOC124902629, TRIO, ERGIC2, MYL12B, SEC24C, PTPN14, ENSG00000272438, SPATS2L, TAS1R1, ZNF606-AS1, ARRDC3-AS1, PIGG, SNX25, ZEB2-AS1, ENSG00000243766, AL023803.3, NUDT1, ENSG00000244619,
LINC01134, BCAS3, ENSG00000231397, SPIN1, SNRNP35, ORC4, SLC48A1, TPR, PSMD2, STK11IP, NADK, CCL15, WWTR1, MARCHF5, CLDN16, DSE, LINC01409, VSIG10, SRSF3, TMEM131, NUP155, AC010761.6, ENSG00000233492, SHISA5, NUP58,
MSMP, ENSG00000274322, CRYGC, AL357033.3, ZNF764, TMPO-AS1, AC004908.2, RCL1, MBD4, TMEM127, ENSG00000237301, TARBP2, CWC27, LMF2, FIRRM, EIF5A, AC051619.6, ENSG00000267191, ENSG00000256100, ENSG00000260213, SYCE3, NDC80, PIN1, ARID5A, GARNL3,
ZNF668, PPP1R14B, SKIL, SSRP1, IQSEC1, ENSG00000258230, PIP4P2, REPS1, RPL23AP21, GRIA2, GTF2H4, ZNF516, C1QL4, COMTD1, ALKBH8, BCDIN3D-AS1, MANBA, UBA52, LOC124902280, PIK3R1, LOC105373888, MAPKAP1, RBM45, ATOH8, SLC9A3-OT1,
ZFAND3, FUCA1, ENSG00000258982, C4BPB, HIPK1, ADGRG3, SALL1, ZNF219, ENSG00000260479, UBE2N, BBS5, TMF1, THBS3, MIR3188, GTF2E1, TMPOP2, CDR2-DT, CASTOR2, TIGD2, PPP6R2, ENSG00000176700, L3MBTL2, RAPGEF5, FAM222A, UBA6-DT,
PIKFYVE, ILF3, TIMM10B, GLIS2-AS1, LMAN2L, NFKB2, SARS2, AC090844.2, LACTB, ENSG00000228816, LBX2-AS1, EMSY, C16orf86, CWF19L2, ZBED8L, POFUT1, CENPQ, UQCC4, TRAPPC10, LIME1, ENSG00000236255, BTBD16, YWHAH, ZNF142, WASHC2A,
Z94721.1, EZH2, IL11RA, ENSG00000236519, HSD17B12, PALM, LGALS3BP, HCG15, HINT2, ITPKC, ENSG00000261485, RNF130, TNFSF15, AC026333.3, SLC2A4RG, ZNF26, ENSG00000228175, NEMF, EXOSC5, ENSG00000244036, CDC14B, ENSG00000239828, HES4, RALGPS2, FAM111A-DT,
FAS, ARAP1, ANKRD54, ENSG00000230021, PAIP2, PICALM, WASHC2FP, ENSG00000276141, ENSG00000261645, TNFSF13, MIDEAS, TUBB3, YY1, ASL, ABCA17P, TMEM150B, BIRC5, COMMD5, PHACTR4, DNAJC18, ENSG00000236848, TCF4, HPS6, NME6, BTN3A3,
GLMN, DRD3, AL132857.1, AC134772.1, ESRP1, AC120024.1, STT3B, ZNF248, KLHDC10, CCNL2, ADD1, ZNF695, NFIX, FKTN, LOC124904695, KANSL2, ENSG00000145979, MRPL49, KIF22, INPP1, CDH2, UBE2Q2P1, ANAPC2, ENSG00000236200, AL355297.2,
ENSG00000159216, ENSG00000250362, SF1, KIAA1671, AC245140.2, NWD1, MTHFD1, LRIG3, RBM23, WDR41, PRUNE2, FNBP4, SNORD13, UBR1, TLE1, TAF1, WWP2, RAET1E, AL590705.1, AREL1, PLEKHA1, PDE7A, PIGBOS1, LOC107986277, IGFBP3,
DDX25, PELP1-DT, FZD10-AS1, EEF2, PRMT1, AC093627.3, HLA-A, EXOC2, MIR1302-3, AC010976.1, SLC2A14, TMEM200A, FDXACB1, RUMY1, SACK1D, PSMD14, CNN3, NUDT16, AC083880.1, LINC01944, COIL, LRP10, TCFL5, SLC14A2, DNAH10,
BPTF, CSRNP2, LYZ, ENSG00000236053, CPAP, DUS3L, TLE4, IPO9-AS1, CWC25, JRKL, RXFP3, VPS35L, AL645939.4, EIF4EBP2, ERI2, HSD17B4, APBA1, TNNC2, ZNF619, GCNT3, PUM2, AL121906.1, LRPPRC, ENSG00000256925, MINCR,
TSKU-AS1, ARHGAP19-SLIT1, BOLA1, CFAP69, ATP5MC3, LARP1, HHATL, SOCS2, OLFML3, PGBD4, ZFAND4, REV1, CCDC92B, MSANTD2-AS1, ENSG00000280046, ENSG00000247199, LOC105372165, RNU12, MCRS1, KLHL5, WDR74, PSAT1, MASP2, FAT3, ERC1,
RTEL1-TNFRSF6B, HACL1, HAUS6, ERLEC1, CNNM2, ARPC4, PHC2, HHAT, TMED2, GLUD1P2, AKAP8L, AC027801.1, ECT2, AD000671.3, GLOD5, DYNC2I2, LOC105371773, APOL1, FRAS1, GNPAT, GIHCG, URGCP, STRADB, ENSG00000233396, CAPN15,
FOXP4, HCFC1R1, ENSG00000196605, CA5A, DPH3, SCAF8, RASIP1, SNHG8, PIGC, CFAP418, ENSG00000246263, LOC124901405, CDC37, PDGFRB, AC104564.4, ACSS3, ITGAL, TRAPPC1, MBNL1-AS1, TGDS, RPL13P5, TRAPPC4, ENSG00000224418, USP18, ENSG00000170919,
ENSG00000197943, ABHD14B, DRAM1, NCAPH2, UTP18, AC005523.1, PEX5L, COX15, ENSG00000282527, SIAH2, ENSG00000280671, TREX2, NR1H2, XPOTP1, ENSG00000259738, U2SURP, ENSG00000269476, GRK5, TRPC4AP, NANS, ZMIZ1, PHKG2, MASTL, LSM2, ERBB3,
COQ8A, PKP3, NCK1, INO80, ENSG00000251357, RPL36, CDC42EP4, XNDC1N, LOC101926907, AL442128.2, KBTBD7, ATF1, PLCD1, GSTCD, AC145285.3, ENSG00000233547, XRN2, NEMP1, PIH1D1, ENSG00000267334, CBLB, NDUFB5, ENSG00000245958, STX16-NPEPL1, RPL36A,
ZC3H14, CPOX, CEP85, CCNH, UTP11, FAM151B, ZC3H3, DBT, FKBP11, ZNF783, PRKCSH, ENSG00000181741, SMIM29, NIPBL, RCBTB1, ZSCAN32, DYRK1A, FAM117A, MEA1, GNA11, RECQL4, GRPEL2, ENSG00000233246, DDX19A, STRN,
ENSG00000272916, AC010205.1, YAP1-DT, ENSG00000260572, SAMTOR, LINC01909, MYO9A, LOC124906712, NQO1, CCDC22, KIF16B, ARHGAP27, UTP23, KIAA2013, RHBDF2, KRT10, LONP1, POU2AF3, ENSG00000264193, ZNF284, PSMB6, ZNF324B, VPS41, ZNF850-DT, ENSG00000158169,
ZNF433-AS1, CCDC15, FOXN2, THOC5, TXNRD1, MIR5588, PSMD14-DT, TMEM41B, MAP3K1, STX10, NME1, MYDGF, LINC03011, TBC1D15, SPCS2, TNRC6C-AS1, MCTS2, AC055717.2, ENSG00000236677, AMOTL1, TMTC2, ENSG00000228293, SORT1, XPO4, MRPS31P5,
DONSON, AC108134.3, DCTN3, DYNLL1, CHURC1-FNTB, METTL26, RBL2, TMEM229B, ERRFI1, ADRA1A, MIR7977, TOLLIP-DT, CDCA8, PRR14, GALNT11, NMUR1, ENSG00000282827, RGMB-AS1, ENSG00000251685, CSNK1G2, SESN1, LOC124900430, ACTR2, EVI5, AL008718.2,
RNF32-DT, MICALL2, DPM1, CXXC1, CDK2AP1, AKTIP, STAB1, PDXDC2P-NPIPB14P, ENSG00000258924, FBXO16, UBE2Q1, RNU5B-1, GNS, TZMP1, ATG12, OSER1, HSPA5-DT, TMEM87B, SASS6, MT2A, ZNF770, ZNF582-DT, TMEM183A, PDS5B, CCDC110,
TMEM169, PPM1G, SYAP1, CALR, ENSG00000279546, SOD1, PCNT, IRGQ, CTDP1, MIIP, CENPP, ZNF112, TMEM120B, UBA2, AC022613.2, ZNF761, UBL7-DT, MRNIP, VRK3, LRRC47, ACTA2, AARSD1, TMUB2, BLTP2, OTUB1,
ENSG00000174840, NCAPH, COQ3, GAN, CHRNB4, MAPK11, PPP1R7, JMY, ZNF253, DHRS13, COTL1, ENSG00000269014, ENSG00000260927, CEP43, GPATCH3, ABHD13, DUSP10, EIF3F, MIR146B, SLC39A8, AL589990.1, DEPTOR, TMEM62, AC004825.2, F3,
JOSD2, ABRAXAS1, RNF14, MPLKIP, NPR3, ENSG00000225979, SPIRE2, ACTR1B, MTERF1, RIMOC1, TEPSIN, ENSG00000225640, TM7SF2, DHX36, PTPRM, FASTKD5, ABCB8, SNRPE, MIR4421, LIX1L-AS1, LINC01275, NDUFAF2, BCL6B, ENSG00000283208, PLXDC1,
ULK4, SNORA7A, ANKZF1, PLCXD2, CDC6, SAR1A, MIEF2, HMGN1, MED15P9, CHCHD1, ENSG00000260565, SNRNP200, CAT, CNOT8, MIR4522, RUFY3, DIABLO, RNU2-17P, ENSG00000255054, FAM237A, DNAJC3, DDHD2, UBXN6, ZBTB38, CCR3,
EIF3E, SNRPB, ZNF799, NEURL1-AS1, AC108058.1, ZFP37, TRMT10C, CEP68, NDRG3, ENSG00000229539, CTSC, DBNDD2, RCBTB2, STAG1, BRI3, ENSG00000251583, MIR3180-4, PHF3, MYEOV, PLRG1, PPP1R14B-AS1, MIR429, TOMM34, PNKD, ROGDI,
ENSG00000111671, BIRC6, DMTF1-AS1, SNORD49A, SMIM7, MCF2L, ACTMAP, ANKRD55-AS1, ARX, SPPL2B, ENSG00000270136, ATP6V1G2, ARL6IP4, HSD17B1-AS1, EMC9, ENSG00000279692, PHETA1, GUSBP2, SNHG7, DYNC1H1, GPAA1, MYLIP, PHLPP2, SGO2, LAMTOR3,
AC021594.2, PRR12, AC005920.1, MICU1, NPC1L1, RPAIN, CFAP65, SLC25A51, CHST15, BRPF1, ACTR6, SCAMP1, KIF15, NXF1, POMGNT2, LOC124901355, PAPSS1, HGFAC, PRKRIP1, ZNF529, GRK4, ATN1, PSMB9, ABTB2, PKN2,
NUP133, POC5, PGK1, UBIAD1, RHOJ, TRAFD1, AC104506.1, SLC4A11, RAB30, PIAS3, UMAD1, TRIM36, BCAP29, ENSG00000277142, AP001160.3, PELO-AS1, ABCA2, AL121672.1, AC008750.5, SGMS2, GSDMD, CIAO3, HBD, DHX34, RPS18,
SLC30A6, THBS3-AS1, MAPK1, PAGR1, MYL6B-AS1, CHRNA4, ADAMTS7P4, MAD2L1, GTPBP8, P4HB, CYB5B, ZSCAN16, AC114401.1, NCBP2AS2, BECN1, NBN, DNAH7, ANXA1, GTF2A1, ASB8, AL117332.1, PTGR3, UBAC2, DCAF11, TARS2,
TSNAXIP1, MBNL2, PRPSAP1, HIGD1A, DHODH, JMJD6, VPS8, NOL3, DNAJB12, LOC124904154, LINC01825, OGFR-AS1, SLC51A, MTM1, TPD52L1, RNU6-7, GBA2, ENSG00000250770, CDH24, MYO3B-AS1, ENSG00000203761, SLC25A11, B4GAT1, ENSG00000163156, Z93241.1,
RIMKLB, ENSG00000228616, UBAP1L, LAMTOR5-AS1, MARK4, MTCH2, MIR1915HG, ENSG00000276784, GAR1-DT, ENSG00000280734, MRPS11, IER5L, RAD51D, CTU1, FTCDNL1, PGLS, ZBTB43, AL357314.1, DNAI7, NDUFV1, RNVU1-6, MYH15, STK32B, XYLB, SH3BP4,
ATP5MF, LAMB2, GTF2IP4, WWC1, AL590787.1, OPHN1, CMKLR2, TLE1-DT, EVI5L, EPB41L5, PIGL, AC080013.5, ENSG00000226747, SLBP, FILIP1L, HDAC8, LLPH-DT, ENSG00000272523, ENSG00000252211, SNHG32, SNORD60, VSTM2A, ENSG00000237027, NUDT3, AC020765.2,
PGGT1B, FZD3, MEAF6, POLR3G, GNG4, ENSG00000214999, PGBD2, NLRP1, COSMOC, SNX31, RERG, RNF149, CAPZB, MTHFR, RASSF4, ZNF787, ENSG00000258999, FGD5-AS1, SNRNP70, ENSG00000271099, AL662791.1, RPN2, RAB42, MRFAP1, ENSG00000261522,
RAB5IF, CPPED1, PAWR, LYPD5, ATP10D, MRPS22, AC098934.4, CEP97, TMEM192, FAM110B, COX5A, TGIF1, VCP, DCAF13, EXOSC8, ATXN3, ARFGAP3, MFSD8, USP9X, SCLT1, TRMT6, PSTPIP1, ARPC4-TTLL3, AC010654.1, SLTM,
IGF2, ENSG00000276805, NUDT16-DT, DLL1, ENSG00000233275, ETV2, NPL, STARD3NL, DBNDD1, SAMM50P1, TP53I3, PDZK1, ENSG00000274823, OTUD4, LINC03050, AL137009.1, RAPGEF3, TIMM23, PPIAP68, AC034102.3, ENSG00000280303, SFT2D1, MIR4665, ZNF271P, ENSG00000238123,
NPRL3, ENSG00000275395, AC005229.4, CASS4, ATP6AP1, PTGES2, PMEL, ENSG00000246323, BACH2, PSD2-AS1, ZNF222, RPS21-DT, DCP1A, ENSG00000237854, TOGARAM2, ENSG00000259354, LOC100421465, POLR2J4, ANKRD13C-DT, ENSG00000280362, IK, AP000254.2, PAK1, UTS2B, RASA1,
ATP1A1-AS1, DUS1L, YWHAEP7, LINC01271, SEMA4G, SLC45A4, ENSG00000272645, DGCR6L, RRS1-DT, DNAJB11, TMEM259, LIX1L, ENSG00000253917, DTYMK, MIR942, RPL23, ENSG00000255182, LTN1, PBRM1, MAP4K5, RNU6ATAC, TOPORS, AADACP1, ENSG00000224579, ENSG00000197099,
TOX4, IL13RA2, CANX, C5orf15, ABL1, SCRN3, LIG3, OBI1, HP1BP3, LINC02193, TAPBP, NFU1, AL358933.1, IRF2BP2, SCG2, MAP3K3, DYNC2H1, PKD1L2, RPL26, ASB1, TNS2, ESF1, HSPH1, ELOB, C1orf159,
DYNLT3, ENDOD1, SPC25, DPP3, NAXD, LOC124905134, APOA1, ARL8B, SPRYD4, WASHC2C, PRDX2, ACAD9, NSMCE1-DT, HAL, ZNF559-ZNF177, INTS5, TENT5A, PRPF38B, LPCAT1, ATP6V1C1, SNORA74C-1, ME1, DESI1, AC093620.1, UBE2V1,
HERC6, ARHGAP40, ZFAND2A-DT, RBPJ, SAT1, TRAPPC14, AC011466.1, LYPLA1, ANKRD17, ANKRD36, SLC16A1, MARCHF7, RNGTT, DHX16, SCARA5, ENSG00000226314, ZNF334, AC104564.3, ENTPD5, C1orf174, USP8, YBX3, AC015912.3, MGA, MTX1,
ENSG00000261242, AS3MT, NAMPT, CHMP2B, PPP1R14A, ENSG00000254286, RCC1L, MRPL58, BBS7, ARFGEF3, HBS1L, UHRF2, ZNF510, TBC1D3P7, NEAT1, ENSG00000232022, AL356488.2, SLC2A11, TAF1A, SLC25A36, SLC7A6OS, CISD2, MYO6, DUS4L, ATP13A4,
ZNF91, GRK3, SDE2, TBCD, TBC1D2, S100Z, PRMT6, TSTD2, ZNF451, AC084018.1, AC022146.2, DSN1, ENTPD6, SRC, SLC22A11, AAMDC, PTGR2, COQ2, LPIN3, MSI2-AS1, MLYCD, NKX3-1, FMNL1, CCDC86, FASTKD3,
PHF12, LBR, HECTD1, RPL35, ZNF185, CPLX2, DNAJC9, SPATA2, ENSG00000256028, MROH1, TTC3, KLHL11, ARL2, FIRRE, MAD1L1, RPRM, TBC1D31, ARHGEF11, MRPS2, ENSG00000230866, STK35, VTN, RPL17, ECH1, IFI16,
HNRNPH3, FHL3, ILRUN-AS1, CPSF3, YAP1, FEM1A, ZMYM2, FNDC3A, AC015967.1, ZC3H10, RTEL1, SCAND3, RUFY2, RPS3, ACVR1C, ANKRD36C, AAK1, GNPTG, PHF8, MYOM1, GLS, NTHL1, ATP5MC2, RNASEH2B, SLF2,
CYREN, FOSL2, TEX10, VIL1, CCDC83, PRUNE1, PIGW, AURKA, SLC29A1, AP5M1, PMFBP1, SCAF11, SNORA57, GRK6, KIAA1191, PTPN18, ZFYVE1, HOXC10, YWHAQ, ENSG00000263063, DDX39A, LINC01609, NUP153, RPS20P28, ENSG00000260774,
ELOF1, KLF5, ENSG00000144785, XRN1, RAVER1, LITAF, SETBP1-DT, BICD2, PSME2P3, STYX, SEC24D, NAA35, MTA3, ENSG00000280440, LINC02475, SIAE, AC007923.4, PDCL3, BUB3, ZNF491, LDLR, FLJ13224, LGR5, AC105137.2, AL109976.1,
LCN8, ENSG00000226819, AC010198.1, TRAPPC9, SLC47A2, ZNF544, TRMT112, KAT2A, UGGT1, AEBP2, AC092112.1, ALDH3A2, ZNF670-ZNF695, SRRD, CSRNP3, ABTB1, PTOV1, IWS1, ADAM9, FAM76B, FAM89A, KCTD9, USP30, PCM1, ENSG00000254678,
MIR5708, CD72, MIR193BHG, ZUP1, RSRC1, RERE, ENSG00000238150, ENSG00000233766, RHEBL1, AC137834.2, AC254629.1, PPIL6, NSA2, POLA2, MIR4672, GUK1, SNRPN, ENSG00000276470, DCBLD2, MYO9B, AFF4, DNAJC8, LONRF1, ACVR2B-AS1, UGP2,
FNBP1L, STARD10, ENSG00000281010, KCNT1, HNRNPA0, LOXL3, DMAC2, PLEKHA4, CCDC92, PAQR4, WDR87, SLC9B1, ABHD10, DPH6, CPEB2-DT, VSNL1, LYRM1, ROBO4, SPECC1, ATF7-NPFF, TDRD10, ENSG00000260714, INTS14, KIFC2, ENSG00000262304,
AOPEP, RARA, FAM185A, RNVU1-34, ZNF500, YWHAZ, HYCC1, TMEM243, BLOC1S5, ANKRD10, ENSG00000233780, FOXA2, ENSG00000249540, MIR9-3HG, CASKIN2, WHSC1L2P, GUF1, VMP1, AC099508.2, SH2B3, GLT8D1, ENSG00000230438, PPP6R3, TTC21A, CBR3-AS1,
AC096921.2, TIPARP, CAPG, LINC00562, ENSG00000224093, MIR3189, TNFAIP1, WDR83, FASN, DYRK4, CFDP1, SAFB, CAMK2D, LINC-PINT, LSAMP, ENSG00000249763, ENSG00000261423, TSPAN33, POLR1HASP, PPM1M, ZNF587, MKS1, NRDE2, FAF1, LOC284788,
DUSP13B, SACK1H, LRRC8D, CD46P1, PRKAG2, TPRKB, DHRS1, ADAMTS6, AC087399.1, ZNF704, PEX11G, BICRA, ZNF341-AS1, ENSG00000225975, CCDC138, NPAT, TRMT5, PUM3, ACADM, AC016027.1, ZNF781, RNFT2, NDUFC2-KCTD14, EIF4E, RP2,
LCMT2, MLEC, GPBP1L1, PYGL, AC117394.2, TMEM177, PRR5, CDKN1A, LNPK, CLNS1A, NF2, DDX54, CACNA2D4, ENSG00000273724, TMCO1, PRLHR, PFN1, HTT, MIA3, FBRS, LOC101927468, GADD45B, KIFC1, TSPAN31, SERPINA10,
ENSG00000229204, SNORD45C, ZNF235, RNF103-CHMP3, TMEM250, PANK1-AS1, RNA5SP21, SLC51B, PDCD1LG2, PIGY, IFITM2, EIF2B4, HSD17B2, PGAP2, ARHGAP11B-DT, SIDT2, NPM1, MIR4453HG, CCDC28A, WIZ, BRD9, BTBD7, NBPF19, DYNLRB2, SCN2A,
ENSG00000171570, ENSG00000254554, ZFP90, NPC1, RNF31, SPINT2, RFC5, ENSG00000240666, BTNL12P, PROSER3, TJP3, TADA3, ADCY7, SDAD1P1, GDAP2, ENSG00000276087, APOF, LSM10, TESMIN, ATP5PD, HNRNPAB, HSF4, KCNQ1OT1, TRAM1, SNRNP48,
UGT2B4, AL162258.2, SVIL, KIAA0232, FCHO2, DMGDH, NDUFS4, TSHZ1, TSC2, ARL1, LINC02777, NELFB, PNCK, PAPOLG, SPATA7, PIK3R2, NHEJ1, MEF2C-AS1, AHCYL2, CITED4, APAF1, MCEE, EEF1AKMT2, DISP2, TST,
NPIPB2, MCM3, LINC02029, TENT4B, HGS, PSTK, AC124276.1, FAAP100, NUP54, FABP1, ENSG00000232912, TMEM248, RPS6, ADAMTS3, SYNJ2BP-COX16, CYP19A1, AC025259.1, LINC01569, CCDC28A-AS1, PARAIL, ENSG00000269646, HTRA2, PCGF2, ATP5MC1, PRKAB2

Factor: IRF2 (interferon regulatory factor 2)
